Organism: Sus scrofa
Source: Gene Ontology annotations
Aspect: molecular function
Evidence codes: IBA biological aspect of ancestor; IEA electronic annotation; ISS sequence or structural similarity

Genes annotated directly (2):
- ALB (albumin): enables, ISS; IBA
- LCN2 (lipocalin 2): enables, IEA

GO term: enterobactin binding
Binding to enterobactin.
Identifier: GO:1903981
Synonyms: enterochelin binding
Parent terms: is a macrolide binding; is a anion binding; is a heterocyclic compound binding
